# C11orf30

Organism: Homo sapiens
Source: miEAA, NPInter mature

microRNAs (96):
hsa-miR-106a-3p hsa-miR-106b-3p hsa-miR-1178-3p hsa-miR-1193 hsa-miR-1200 hsa-miR-129-5p hsa-miR-130a-3p hsa-miR-130b-3p hsa-miR-1537-3p hsa-miR-155-3p hsa-miR-16-2-3p hsa-miR-17-3p hsa-miR-181a-3p hsa-miR-181b-5p hsa-miR-181c-3p hsa-miR-181d-5p hsa-miR-185-3p hsa-miR-186-3p hsa-miR-20a-3p hsa-miR-20b-3p hsa-miR-219a-5p hsa-miR-222-3p hsa-miR-224-3p hsa-miR-23a-3p hsa-miR-23b-3p
hsa-miR-23c hsa-miR-24-2-5p hsa-miR-27b-3p hsa-miR-299-3p hsa-miR-300 hsa-miR-302a-3p hsa-miR-302b-3p hsa-miR-302c-3p hsa-miR-302d-3p hsa-miR-302e hsa-miR-3167 hsa-miR-3184-3p hsa-miR-320b hsa-miR-320c hsa-miR-320d hsa-miR-372-3p hsa-miR-373-3p hsa-miR-378a-3p hsa-miR-378a-5p hsa-miR-378b hsa-miR-378c hsa-miR-378i hsa-miR-381-3p hsa-miR-421 hsa-miR-423-5p
hsa-miR-425-3p hsa-miR-4262 hsa-miR-4264 hsa-miR-4272 hsa-miR-4279 hsa-miR-4306 hsa-miR-4308 hsa-miR-4429 hsa-miR-450b-3p hsa-miR-4644 hsa-miR-4782-5p hsa-miR-494-3p hsa-miR-499a-3p hsa-miR-501-3p hsa-miR-513a-3p hsa-miR-514a-3p hsa-miR-514b-3p hsa-miR-519a-3p hsa-miR-519b-3p hsa-miR-519c-3p hsa-miR-519d-3p hsa-miR-519e-3p hsa-miR-520a-3p hsa-miR-520b-3p hsa-miR-520c-3p
hsa-miR-520d-3p hsa-miR-520e-3p hsa-miR-520g-3p hsa-miR-520h hsa-miR-526b-3p hsa-miR-532-3p hsa-miR-543 hsa-miR-548x-3p hsa-miR-549a-3p hsa-miR-582-3p hsa-miR-599 hsa-miR-607 hsa-miR-616-3p hsa-miR-624-3p hsa-miR-628-3p hsa-miR-657 hsa-miR-758-3p hsa-miR-767-3p hsa-miR-888-3p hsa-miR-93-3p hsa-miR-936
